Relations of Homo sapiens RIMS1 in curated interaction databases, through Pathway Commons

RIMS1 interacts with ABL1 (IntAct) [PMID 17474147]; BSN (BioGRID) [PMID 14734538]; C1orf94 (IntAct/BioGRID) [PMID 30021884]; CACNA1B (HPRD) [PMID 11438518]; CACNA1C (HPRD) [PMID 11438519]; CAMK2A (BioGRID) [PMID 12871946]; DDA1 (BioGRID) [PMID 37689310]; ERC1 (HPRD) [PMID 12391317]; ERC2 (BioGRID) [PMID 12163476, 14734538]; FYN (IntAct) [PMID 17474147]; GRB2 (IntAct) [PMID 17474147]; HNRNPL (BioGRID) [PMID 28611215]; LRRK1 (IntAct/BioGRID) [PMID 17353931]; MAPT (IntAct) [PMID 35063084]; MYH1 (BioGRID) [PMID 26344197]; NCK1 (IntAct) [PMID 17474147]; PDK1 (IntAct/BioGRID) [PMID 26496610]; RAB10 (HPRD) [PMID 12578829]; RAB26 (HPRD) [PMID 12578829]; RAB27A (HPRD) [PMID 12578829]; RAB37 (HPRD) [PMID 12578829]; RAB3A (BioGRID/HPRD) [PMID 11343654, 12578829]; RIMS3 (BioGRID) [PMID 33961781]; SMAD2 (IntAct) [PMID 20195357]; SNAP25 (HPRD) [PMID 11438521].
RIMS1 interacts with STX1A (HPRD) [PMID 11438522]; SYT1 (HPRD) [PMID 11438520]; UNC13B (BioGRID/HPRD) [PMID 11343654, 12163476]; WASF3 (HPRD) [PMID 12163476]; YWHAH (BioGRID/HPRD) [PMID 12871946].